# ubiquitin-dependent protein catabolic process via the multivesicular body sorting pathway

Organism: Saccharomyces cerevisiae S288C
Source: Gene Ontology annotations
Aspect: biological process
Evidence codes: IBA biological aspect of ancestor; IDA direct assay; IEA electronic annotation; IMP mutant phenotype; NAS non-traceable author statement

The chemical reactions and pathways resulting in the breakdown of a protein or peptide covalently tagged with ubiquitin, via the multivesicular body (MVB) sorting pathway; ubiquitin-tagged proteins are sorted into MVBs, and delivered to a lysosome/vacuole for degradation.

Genes annotated directly (21):
- BUL1 (ubiquitin-ubiquitin ligase BUL1): involved in, NAS PMID:8668140
- BUL2 (ubiquitin-ubiquitin ligase BUL2): involved in, NAS PMID:8668140
- DID4 (ESCRT-III subunit protein DID4): involved in, IDA PMID:23063125
- DOA4 (ubiquitin-specific protease DOA4): involved in, IMP PMID:17376168
- HSE1 (ESCRT-0 subunit protein HSE1): involved in, IDA PMID:20305637
- MVB12 (ubiquitin-binding ESCRT-I subunit protein MVB12): involved in, IDA PMID:20305637
- RSP5 (NEDD4 family E3 ubiquitin-protein ligase): involved in, IMP PMID:17344478; NAS PMID:8668140
- SNF7 (ESCRT-III subunit protein SNF7): involved in, IDA PMID:23063125
- SNF8 (ESCRT-II subunit protein SNF8): involved in, IDA PMID:20305637; IEA
- SRN2 (ESCRT-I subunit protein SRN2): involved in, IDA PMID:20305637; IBA; IEA
- STP22 (ubiquitin-binding ESCRT-I subunit protein STP22): involved in, IDA PMID:20305637; IEA
- TUL1 (ubiquitin-protein ligase TUL1): involved in, IMP PMID:11788821
- UBC4 (E2 ubiquitin-conjugating protein UBC4): involved in, IMP PMID:11788821
- UBP2 (ubiquitin-specific protease UBP2): involved in, IMP PMID:19165343
- VPS20 (ESCRT-III subunit protein VPS20): involved in, IDA PMID:23063125
- VPS24 (ESCRT-III subunit protein VPS24): involved in, IDA PMID:23063125
- VPS25 (ESCRT-II subunit protein VPS25): involved in, IDA PMID:20305637
- VPS27 (ESCRT-0 subunit protein VPS27): involved in, IDA PMID:20305637
- VPS28 (ESCRT-I subunit protein VPS28): involved in, IDA PMID:20305637; IEA
- VPS36 (ESCRT-II subunit protein VPS36): involved in, IDA PMID:20305637
- VPS4 (AAA family ATPase VPS4): involved in, IBA

Complexes and other annotated entities (6):
- ESCRT-0 complex: involved in, IDA PMID:20305637
- ESCRT-I complex: involved in, IDA PMID:20305637
- ESCRT-II complex: involved in, IDA PMID:20305637
- ESCRT-III complex: involved in, IDA PMID:23063125
- RSP5-BUL1 ubiquitin ligase complex: involved in, NAS PMID:8668140
- RSP5-BUL2 ubiquitin ligase complex: involved in, NAS PMID:8668140

Further genes annotated to more specific terms (20):
COS12, CDC48, COS8, GGA1, COS1, COS10, COS4, TRE1, BRO1, COS3, COS2, COS5, COS6, TRE2, COS7, COS9, EAR1, DDI1, SSH4, GGA2

Identifier: GO:0043162
Synonyms: ubiquitin-dependent protein breakdown via the multivesicular body pathway; ubiquitin-dependent protein catabolic process via the MVB pathway; ubiquitin-dependent protein catabolism via the MVB pathway; ubiquitin-dependent protein degradation via the multivesicular body pathway
Parent terms: is a ubiquitin-dependent protein catabolic process
Child terms with annotated genes: protein transport to vacuole involved in ubiquitin-dependent protein catabolic process via the multivesicular body sorting pathway (27)
